Organism: Homo sapiens
Source: KEA3, STRING.bind library
Content: physical partners from STRING

Interacting proteins (196):
RELA, AKAP7, CEP43, PRKAB2, CEP152, CEP250, CEP57, B9D2, CDK11B, CEP63, CEP164, YWHAG, CEP72, A1BG-AS1, TUBA1A, GLI1, YWHAH, PRKAG1, PRKAR2B, SESN2, GLI2, CEP89, HSP90AA1, PAFAH1B1, HAUS1,
AKAP19, B9D1, AHI1, HSP90AB1, STK32B, PLK1, CEP41, RPS6KB1, PDE4DIP, ADCY2, ADCY9, PRKACG, PHLPP2, DCAF7, NR3C1, ADCY4, ADCY5, AURKA, PRKAG3, AKAP4, BORA, PRKAA2, CEP192, CEP162, NOS3,
ACTR1A, CDK5RAP2, PPP1R1B, STK32A, OFD1, GAB1, HAUS3, TUBGCP5, STK36, RPS27A, CSNK1G2, NFKB1, TMEM67, ADCY3, NDE1, NUMA1, GPR161, TUBB4B, CSNK1A1, NME7, TUBA4A, TUBG1, ADCY7, DYRK1A, VEGFA,
CEP76, PLK4, DCTN3, HMMR, NXPE4, RPGRIP1L, SFI1, GSK3B, SCLT1, AKAP1, PRKAA1, TCTN2, HAUS7, ODF2, CETN2, PRKAB1, NEK2, ALMS1, CDK1, PRKAR2A, ULK4, VAPB, TMEM216, CNTRL, AKAP9,
SGK1, NINL, ADCY6, CSNK1E, TUBGCP2, CSNK1D, PRKACB, NPHP4, NEDD1, CSNK1A1L, RAB3IP, IQGAP1, STK32C, GSK3A, CLASP1, ADCY8, CC2D2A, PPP2R1A, SSNA1, CKAP5, TUBGCP4, RAB11A, CEP290, LRRK2, PRKAG2,
PCNT, DYNC1I2, HAUS4, CEP83, PTPN11, NPHP1, SDCCAG8, PALM2AKAP2, PRKAR1B, CDK11A, SGK3, CEP131, CEP78, MZT1, CSNK1G3, MAPRE1, AKAP5, MKS1, KDR, DCTN2, TUBGCP3, PSEN1, ROBO2, TPX2, HAUS6,
MARK4, CPAP, GLI3, HAUS2, ADCY1, CEP97, DYNC1H1, VAPA, AJUBA, ADCY10, CEP135, YWHAZ, YWHAQ, PCM1, CSNK1G1, AKAP10, SGK2, CEP70, TUBB4A, TUBGCP6, IQCB1, MZT2B, TTBK2, FBF1, PASK,
KIF24, MZT2A, RPS6KB2, CNBD2, TCTN1, TUBG2, TUBB, DYRK1B, NF1, HAUS5, DYNLL1, PRKAR1A, TCTN3, CCP110, UBE2N, YWHAE, YWHAB, AKAP11, C2CD3, AKAP14, HAUS8

Kinase: PRKACA (protein kinase cAMP-activated catalytic subunit alpha)
